Disease: Neu-Laxova syndrome 2
Species: Caenorhabditis elegans
Database: Alliance of Genome Resources disease annotations
Description: A serine deficiency that is characterized by multiple fatal malformations including ichthyosis, microcephaly, central nervous system abnormalities, limb deformities, intrauterine growth restriction, proptosis, anasarca, and micrognathia, and has material basis in autosomal recessive inheritance of mutation in the PSAT1 gene on chromosome 9q21.1, causing issues producing the amino acid serine.
Identifier: DOID:0080075
Parent terms: is a serine deficiency; is a Multiple Abnormalities
Evidence codes: IEA electronic annotation

Associated genes (1):
- F26H9.5 (putative phosphoserine aminotransferase): implicated via orthology, IEA based on PSAT1 (Hsa), SER1 (Sce)
